SPMIP6 (Homo sapiens): relations recorded in MSigDB transcription factor motif sets

SPMIP6 has its expression controlled by ATF3; ESRRA; FOXA1; FOXA2; FOXD3; FOXO4; GATA1; HLF; LEF1; MAZ; NF1; SF1; SP1; STAT5A; STAT5B; STAT6; TCF3; TEF; ZIC2.